Set: PLXNA1
Species: Homo sapiens
Database: Enrichr library Enrichr Submissions TF-Gene Coocurrence
Set type: genes that most often occur with a transcription factor in gene lists submitted by users
Resource: http://amp.pharm.mssm.edu/Enrichr

Genes (299):
ABCA1, ABR, ACTB, ACTN1, ACTN4, ADAM19, ADCY9, ADGRG1, AFAP1, AGAP1, AGO2, AGRN, AHNAK, AKAP12, ALCAM, ANK1, ANXA1, ANXA2, APP, ARL4C, ASAP1, ATP1A1, ATP1B1, ATP2B1, ATP2B4,
AURKB, AXL, BAIAP2, BASP1, BCL6, BHLHE40, BTG2, CACNA1A, CADM1, CAPN2, CAV1, CCN1, CCN2, CCND1, CCND2, CD44, CD9, CDK6, CDKN1A, CELSR1, CELSR2, CHD6, CKB, CLIC4, COL18A1,
COL1A1, COL4A1, COL4A2, COL5A1, COL6A1, COL6A2, CRIM1, CSF1, CTDSP2, CTSB, CTSD, CTTN, DAB2IP, DAPK1, DBN1, DDIT4, DDR2, DLC1, DNPEP, DPYSL2, DPYSL3, DST, DUSP1, DUSP4, DUSP6,
DYNC1H1, ECE1, EFNB2, EGFR, EGR1, EHD1, EMP1, ENC1, EPAS1, EPHA2, EPHA4, ETS2, FADS1, FANCA, FASN, FAT1, FBN1, FGFR1, FLNA, FLNB, FN1, FNDC3B, FOS, FOSL2, FRMD4A,
FSCN1, FURIN, FYN, FZD9, GADD45B, GAS7, GDF15, GJA1, GPC1, GPI, GRB10, GSE1, GSN, HEG1, HHAT, HIP1, HIPK2, HMOX1, HOOK1, HOOK2, HSPB1, HSPG2, ID2, ID3, IGF1R,
IGF2R, IGFBP4, IGFBP5, INF2, IQSEC1, IRS1, IRS2, ITGA3, ITGA5, ITGA6, ITGAV, ITGB5, ITM2C, ITPR3, JAG1, JUN, JUNB, JUP, KLF4, KLF6, LAMA5, LAMB1, LAMC1, LASP1, LDLR,
LGALS1, LGALS3, LGALS3BP, LHFPL2, LMNA, LOXL2, LPAR1, LRIG1, LRP1, MACF1, MAP1B, MAP4K4, MARCKS, MELTF, MET, MFGE8, MGLL, MICAL2, MKI67, MLF2, MMP14, MRC2, MRTFA, MYC, MYH10,
MYH9, MYO10, MYOF, NAV1, NAV2, NCAM1, NCOA3, NCOR2, NCS1, NDRG1, NDST1, NECTIN1, NEDD4L, NFIC, NFIX, NIBAN2, NOTCH1, NOTCH2, NRP1, NRP2, NUAK1, PCDHB16, PDPK1, PFKFB3, PFKP,
PHLDA1, PIEZO1, PIGU, PIK3R1, PITRM1, PKM, PKN1, PLAU, PLEC, PLK2, PLPP3, PLXNA2, PLXNA4, PLXNB2, PLXND1, PMEPA1, PODXL, POLR1G, PRG2, PRKCA, PRKCSH, PRNP, PSAP, PTGFRN, PTP4A3,
PTPN14, PTPRF, PTPRJ, PTPRS, PXDN, RAI14, RALGDS, RHOB, RND3, RUNX1, RXRA, SASH1, SDC1, SDC3, SDC4, SEMA7A, SERPINB8, SERPINE1, SERPINE2, SERPINH1, SGK1, SH3PXD2A, SH3PXD2B, SIPA1L2, SIRPA,
SLC2A1, SLC6A6, SLC7A1, SLC7A11, SLC7A5, SMAD3, SMIM29, SOCS3, SORL1, SORT1, SOX4, SOX9, SPARC, SPTBN1, SRC, ST3GAL1, SULF2, TFRC, TGFBI, TGFBR2, TGM2, THBS1, TIMP2, TIMP3, TINAGL1,
TLE3, TNC, TNFAIP3, TNFRSF21, TNRC18, TNS1, TNS3, TPM1, TRAF3, TRIB2, TRIO, TSC22D1, TSPAN9, TTYH3, TUBB6, TXNIP, UTRN, VCAN, VCL, VEGFA, VIM, ZFHX3, ZFP36L1, ZMIZ1
